GO term: establishment of melanosome localization
Species: Macaca mulatta
Database: Gene Ontology annotations
Description: The directed movement of a melanosome to a specific location.
Identifier: GO:0032401
Synonyms: establishment of melanosome localisation
Parent terms: is a establishment of pigment granule localization; part of melanosome localization
Child terms with annotated genes: melanosome transport (8)
Aspect: biological process
Evidence codes: IEA electronic annotation

Genes annotated directly (1):
- RAB17 (RAB17, member RAS oncogene family): involved in, IEA

Further genes annotated to more specific terms (7):
RAB11B, MREG, RAB11A, BLOC1S6, BLOC1S3, RAB1A, GPR143
